Organism: Bos taurus
Source: Gene Ontology annotations
Aspect: molecular function
Evidence codes: IDA direct assay; IEA electronic annotation

Genes annotated directly (3):
- NDST3 (N-deacetylase and N-sulfotransferase 3): enables, IEA
- NDST2 (N-deacetylase and N-sulfotransferase 2): enables, IDA PMID:9712870
- NDST1 (N-deacetylase and N-sulfotransferase 1): enables, IEA

GO term: heparan sulfate N-deacetylase activity
Catalysis of the reaction: H2O + [heparan sulfate]-N-acetyl-alpha-D-glucosamine = acetate + H+ + [heparan sulfate]-alpha-D-glucosamine.
Identifier: GO:0102140
Parent terms: is a deacetylase activity; is a carboxylic ester hydrolase activity
